Organism: Candida tropicalis MYA-3404
Source: Gene Ontology annotations
Aspect: biological process
Evidence codes: IEA electronic annotation

Genes annotated directly (3):
- CTRG_01294 (uncharacterized protein): acts upstream of or within, IEA
- VPS15 (ubiquitin-binding serine/threonine protein kinase): acts upstream of or within, IEA
- VPS51 (Vps51p): acts upstream of or within, IEA

GO term: retrograde transport, endosome to Golgi
The directed movement of membrane-bounded vesicles from endosomes back to the trans-Golgi network where they are recycled for further rounds of transport.
Identifier: GO:0042147
Synonyms: retrograde (endosome to Golgi) transport
Parent terms: is a endosomal transport; is a cytosolic transport
